TG(15:0/20:4(8Z,11Z,14Z,17Z)/22:5(4Z,7Z,10Z,13Z,16Z))
Homo sapiens, Harmonizome dataset HMDB Metabolites of Enzymes

Link: http://www.hmdb.ca/metabolites/HMDB43706
Set type: metabolite
Association: protein-metabolite associations by manual literature curation
Measurement: association by literature curation

Genes (34):
LIPF PLB1 PNLIP CEL LPL PNPLA4 APOB PNPLA3 CPT2 LIPC LIPA APOA5 PNLIPRP2 CES1 APOC3 LIPE MTTP P4HB MOGAT2 CPT1B APOA1 MGLL CPT1A MOGAT1 APOA4
DGAT2 DGAT1 PNLIPRP1 APOE CETP LIPG MOGAT3 CD36 SLC27A1
